Organism: Sus scrofa
Source: Gene Ontology annotations
Aspect: biological process
Evidence codes: ISS sequence or structural similarity

Genes annotated directly (1):
- HPRT1: involved in, ISS

GO term: hypoxanthine salvage
Any process that generates hypoxanthine, 6-hydroxy purine, from derivatives of it without de novo synthesis.
Identifier: GO:0043103
Parent terms: is a purine nucleobase salvage; is a hypoxanthine biosynthetic process
